Organism: Candida tropicalis MYA-3404
Source: Gene Ontology annotations
Aspect: molecular function
Evidence codes: IEA electronic annotation

Genes annotated directly (1):
- YBP1 (Ybp1p): enables, IEA

Further genes annotated to more specific terms (1):
- SFL1 (Sfl1p)

GO term: DNA-binding transcription factor binding
Binding to a DNA-binding transcription factor, a protein that interacts with a specific DNA sequence (sometimes referred to as a motif) within the regulatory region of a gene to modulate transcription.
Identifier: GO:0140297
Parent terms: is a transcription factor binding
Child terms with annotated genes: RNA polymerase II-specific DNA-binding transcription factor binding (1)
